Gene set: Other diseases of the digestive system K11 OTHDIG
Species: Homo sapiens
Database: Enrichr library UK Biobank GWAS v1
Set type: genes mapped to variants associated with a trait
Resource: https://www.ukbiobank.ac.uk/tag/gwas/

Genes (17):
- APOM (apolipoprotein M)
- ATP23 (ATP23 metallopeptidase and ATP synthase assembly factor homolog)
- C6orf15 (chromosome 6 open reading frame 15)
- CFB (complement factor B)
- COL11A2 (collagen type XI alpha 2 chain)
- DDR1 (discoidin domain receptor tyrosine kinase 1)
- EGFL8 (EGF like domain multiple 8)
- HLA-DQA1 (major histocompatibility complex, class II, DQ alpha 1)
- IP6K3 (inositol hexakisphosphate kinase 3)
- MICA (MHC class I polypeptide-related sequence A)
- OR2H2 (olfactory receptor family 2 subfamily H member 2)
- RING1 (ring finger protein 1)
- RPP21 (ribonuclease P subunit p21)
- TCF4 (transcription factor 4)
- TNXB (tenascin XB)
- TRIM31 (tripartite motif containing 31)
- ZFP57 (ZFP57 zinc finger protein)
